GUCA1C (Homo sapiens): relations recorded in curated interaction databases

GUCA1C interacts with HGS (IntAct/BioGRID) [PMID 32296183]; PSORS1C2 (IntAct/BioGRID) [PMID 32296183]; SERPINA10 (BioGRID) [PMID 33961781].